Organism: Mus musculus
Source: Alliance of Genome Resources disease annotations
Evidence codes: IEA electronic annotation

Associated genes (2):
- Nodal (nodal growth differentiation factor): implicated via orthology, IEA based on NODAL (Hsa)
- Zic3 (zinc finger protein of the cerebellum 3): implicated via orthology, IEA based on ZIC3 (Hsa)

Disease: visceral heterotaxy 5
A visceral heterotaxy that is characterized by complete right-to-left reversal of the position of the major thoracic and abdominal organs and that has material basis in heterozygous mutation in the NODAL gene on chromosome 10q22.
Identifier: DOID:758
Synonyms: complete transposition; HTX5; laterality sequence; NODAL-RELATED CONDITION; situs inversus; situs inversus totalis
Parent terms: is a visceral heterotaxy; is a autosomal dominant disease
